retinitis pigmentosa 107
Caenorhabditis elegans, Alliance of Genome Resources disease annotations

A retinitis pigmentosa that is charaterized by onset of RP ranging from the second decade to the sixth decade of life, with affected individuals experiencing night blindness, constriction of peripheral vision, and reduced visual acuity and that has material basis in homozygous or compound heterozygous mutation in the CFAP20 gene on chromosome 16q21.

Identifier: DOID:0051098
Parent terms: is a autosomal recessive disease; is a retinitis pigmentosa
Evidence codes: IEA electronic annotation

Associated genes (1):
- cfap-20 (Cilia- and flagella-associated protein 20): implicated via orthology, IEA based on CFAP20 (Hsa)
